Organism: Mus musculus
Source: Alliance of Genome Resources disease annotations
Evidence codes: IEA electronic annotation

Associated genes (1):
- Neurod1 (neurogenic differentiation 1): implicated via orthology, IEA based on NEUROD1 (Hsa)

Disease: maturity-onset diabetes of the young type 6
A maturity-onset diabetes of the young that has material basis in heterozygous mutation in the NEUROD1 gene on chromosome 2q31.
Identifier: DOID:0111104
Synonyms: maturity-onset diabetes of the young, type VI; MODY6; MODY, type 6
Parent terms: is a maturity-onset diabetes of the young
